Transcription factor: Ebf2 (early B cell factor 2) (part 5 of 5)
Species: Mus musculus
Database: TFLink, small- and large-scale evidence

Targets, continued:
Snd1, Sned1, Snf8, Snhg16, Snip1, Snn, Snorc, Snph, Snrk, Snrnp200, Snrnp25, Snrnp27, Snrnp35, Snrnp40, Snrnp48, Snrnp70, Snrpa, Snrpa1, Snrpb, Snrpb2, Snrpc, Snrpd1, Snrpd2, Snrpd3, Snrpe,
Snrpf, Snrpg, Snrpn, Snta1, Sntb2, Sntg1, Sntg2, Snu13, Snupn, Snurf, Snx1, Snx10, Snx11, Snx12, Snx13, Snx14, Snx15, Snx16, Snx17, Snx18, Snx19, Snx2, Snx21, Snx22, Snx24,
Snx25, Snx27, Snx29, Snx3, Snx30, Snx31, Snx32, Snx33, Snx4, Snx5, Snx6, Snx7, Snx8, Snx9, Soat1, Sobp, Socs1, Socs2, Socs3, Socs4, Socs5, Socs6, Socs7, Sod1, Sod2,
Sod3, Sohlh2, Son, Sorbs1, Sorbs2, Sorcs1, Sorcs2, Sorcs3, Sord, Sorl1, Sort1, Sos1, Sos2, Sostdc1, Sowaha, Sowahb, Sowahc, Sowahd, Sox1, Sox11, Sox12, Sox13, Sox14, Sox15, Sox18,
Sox21, Sox30, Sox4, Sox5, Sox6, Sox7, Sox8, Sox9, Sp1, Sp100, Sp2, Sp3, Sp4, Sp9, Spa17, Spaar, Spaca4, Spaca6, Spaca9, Spag1, Spag11, Spag16, Spag4, Spag5, Spag6,
Spag7, Spag8, Spag9, Sparc, Sparcl1, Spart, Spast, Spata1, Spata13, Spata17, Spata18, Spata2, Spata20, Spata22, Spata24, Spata2l, Spata3, Spata31d1a, Spata31d1e, Spata31e2, Spata31f3, Spata32, Spata33, Spata4, Spata6,
Spata6l, Spata7, Spats1, Spats2, Spats2l, Spc24, Spc25, Spcs1, Spcs2, Spcs3, Spdef, Spdl1, Spdya, Spdye4b, Specc1, Specc1l, Spef1, Spef2, Speg, Spem2, Spg11, Spg21, Spg7, Sphk1, Sphk2,
Sphkap, Spi1, Spib, Spice1, Spin1, Spin2c, Spin4, Spindoc, Spink10, Spink13, Spink14, Spink2, Spink4, Spint1, Spint4, Spire2, Spmap2, Spmap2l, Spmip2, Spmip7, Spmip8, Spn, Spns1, Spns2, Spns3,
Spo11, Spocd1, Spock1, Spock2, Spock3, Spon2, Spopfm1, Spopl, Spout1, Spp2, Sppl2a, Sppl2b, Sppl3, Spr, Spred1, Spred2, Spred3, Spring1, Sprn, Sprr2j-ps, Sprtn, Spry1, Spry2, Spry4, Spryd3,
Spryd4, Spryd7, Spsb1, Spsb2, Spsb3, Spsb4, Spta1, Sptan1, Sptb, Sptbn1, Sptbn4, Sptlc1, Sptlc2, Sptssa, Spty2d1, Spx, Sqle, Sqor, Sqstm1, Sra1, Srbd1, Src, Srcap, Srcin1, Srd5a1,
Srd5a3, Srebf1, Srebf2, Srek1ip1, Srf, Srfbp1, Srgap1, Srgap2, Srgap3, Srgn, Sri, Srl, Srm, Srms, Srp14, Srp19, Srp68, Srp72, Srp9, Srpk1, Srpk2, Srpk3, Srpra, Srprb, Srpx,
Srpx2, Srr, Srrd, Srrm1, Srrm2, Srrm3, Srrm4, Srrt, Srsf1, Srsf10, Srsf11, Srsf12, Srsf2, Srsf3, Srsf4, Srsf5, Srsf6, Srsf7, Srsf9, Srxn1, Ss18, Ss18l1, Ss18l2, Ssb, Ssbp1,
Ssbp2, Ssbp3, Ssbp4, Ssc4d, Ssc5d, Ssh1, Ssh2, Ssmem1, Ssna1, Sspn, Sspo, Ssr1, Ssr2, Ssr3, Ssr4, Ssrp1, Sstr1, Sstr2, Sstr4, Ssu72, Ssx2ip, St13, St14, St18, St3gal2,
St3gal3, St3gal4, St3gal5, St3gal6, St6gal1, St6gal2, St6galnac2, St6galnac3, St6galnac4, St6galnac5, St6galnac6, St7, St7l, St8sia1, St8sia2, St8sia3, St8sia4, St8sia5, St8sia6, Stab1, Stac, Stag1, Stag2, Stag3, Stam,
Stam2, Stambp, Stambpl1, Stap1, Stard10, Stard13, Stard3, Stard3nl, Stard4, Stard5, Stard6, Stard7, Stard8, Stard9, Stat3, Stat5a, Stat5b, Stat6, Stau1, Stau2, Stbd1, Stc1, Stc2, Steap1, Steap2,
Steap3, Steap4, Stil, Stim1, Stim2, Stimate, Sting1, Stip1, Stk10, Stk11, Stk11ip, Stk16, Stk17b, Stk24, Stk25, Stk26, Stk3, Stk31, Stk32a, Stk32b, Stk32c, Stk33, Stk35, Stk36, Stk38,
Stk38l, Stk39, Stk4, Stk40, Stkld1, Stmn1, Stmn2, Stmn4, Stmnd1, Stn1, Stom, Stoml1, Stoml2, Ston1, Ston2, Stox1, Stox2, Stpg1, Stpg2, Stra6, Strada, Stradb, Strap, Strbp, Strip1,
Strip2, Strn3, Strn4, Stt3a, Stt3b, Stub1, Stum, Stx11, Stx12, Stx16, Stx17, Stx18, Stx1a, Stx2, Stx3, Stx4a, Stx5a, Stx6, Stx7, Stx8, Stxbp1, Stxbp2, Stxbp3, Stxbp4, Stxbp5,
Stxbp5l, Stxbp6, Styk1, Styx, Styxl1, Sub1, Sucla2, Suclg1, Suclg2, Sucnr1, Suco, Suds3, Sufu, Sugct, Sugp1, Sugp2, Sugt1, Sulf1, Sulf2, Sult1a1, Sult1b1, Sult1d1, Sult1e1, Sult2b1, Sult4a1,
Sult5a1, Sumf1, Sumf2, Sumo1, Sumo2, Sumo3, Sun1, Sun2, Suox, Supt16, Supt20, Supt3, Supt4a, Supt5, Supt6, Supt7l, Supv3l1, Surf1, Surf2, Surf4, Surf6, Susd1, Susd2, Susd3, Susd4,
Susd5, Susd6, Suv39h1, Suv39h2, Suz12, Sv2a, Sv2b, Sv2c, Sval2, Sval3, Svep1, Svil, Svip, Svop, Svopl, Swap70, Swi5, Swsap1, Swt1, Sybu, Syce2, Sycp2, Syde2, Syf2, Sympk,
Syn1, Syn2, Syn3, Sync, Syncrip, Syndig1, Syndig1l, Syne2, Syne3, Syngap1, Syngr1, Syngr2, Syngr3, Syngr4, Synj1, Synj2, Synj2bp, Synm, Synpo, Synpo2, Synpo2l, Synpr, Synrg, Syp, Sypl1,
Sys1, Syt1, Syt11, Syt12, Syt13, Syt14, Syt17, Syt2, Syt3, Syt4, Syt5, Syt6, Syt7, Syt8, Sytl1, Sytl3, Syvn1, Szrd1, Szt2, T, Taar2, Taar7e, Taar8a, Tab1, Tab2,
Tab3, Tac4, Tacc1, Tacc2, Tacc3, Taco1, Tacr3, Tada1, Tada2a, Tada2b, Tada3, Taf1, Taf10, Taf11, Taf12, Taf13, Taf15, Taf1a, Taf1b, Taf1c, Taf1d, Taf3, Taf4, Taf4b, Taf5,
Taf5l, Taf6, Taf6l, Taf7l, Taf8, Taf9, Taf9b, Tafa1, Tafa2, Tafa3, Tafa4, Tafa5, Tagln2, Tagln3, Tal1, Tal2, Taldo1, Tamalin, Tamm41, Tanc1, Tanc2, Tango2, Tango6, Tank, Taok1,
Taok2, Taok3, Tap1, Tap2, Tapbp, Tapbpl, Tapt1, Tarbp2, Tardbp, Tars1, Tars2, Tars3, Tas1r1, Tas2r138, Tas2r143, Tas2r41, Tasor, Tasor2, Tasp1, Tatdn1, Tatdn2, Tatdn3, Tax1bp1, Tax1bp3, Taz,
Tbata, Tbc1d1, Tbc1d10a, Tbc1d10b, Tbc1d10c, Tbc1d12, Tbc1d13, Tbc1d14, Tbc1d15, Tbc1d16, Tbc1d17, Tbc1d19, Tbc1d20, Tbc1d22a, Tbc1d22b, Tbc1d23, Tbc1d24, Tbc1d25, Tbc1d2b, Tbc1d30, Tbc1d31, Tbc1d32, Tbc1d4, Tbc1d5, Tbc1d7,
Tbc1d8, Tbc1d8b, Tbc1d9, Tbc1d9b, Tbca, Tbcb, Tbcc, Tbccd1, Tbcd, Tbce, Tbcel, Tbck, Tbk1, Tbkbp1, Tbl1x, Tbl1xr1, Tbl2, Tbl3, Tbp, Tbpl1, Tbr1, Tbrg1, Tbrg4, Tbx1, Tbx18,
Tbx19, Tbx2, Tbx20, Tbx3, Tbx4, Tbx6, Tbxa2r, Tbxas1, Tc2n, Tcaf1, Tcaf2, Tcaf3, Tcaim, Tcam1, Tcea1, Tcea2, Tcea3, Tceal1, Tceal3, Tceal6, Tceal8, Tceal9, Tceanc, Tceanc2, Tcerg1,
Tcerg1l, Tcf12, Tcf15, Tcf19, Tcf20, Tcf23, Tcf24, Tcf25, Tcf3, Tcf4, Tcf7, Tcf7l2, Tchh, Tchp, Tcim, Tcirg1, Tcl1b5, Tcn2, Tcof1, Tcp1, Tcp11, Tcp11l1, Tcp11l2, Tcstv3, Tcstv6a,
Tcta, Tcte2, Tctn1, Tctn3, Tdg, Tdh, Tdo2, Tdp1, Tdp2, Tdpoz4, Tdrd3, Tdrd5, Tdrd6, Tdrd7, Tdrd9, Tdrkh, Tdrp, Tead2, Tead3, Tec, Tecpr1, Tecpr2, Tecr, Tecrl, Tectb,
Tedc1, Tedc2, Teddm2, Teddm3, Tef, Tefm, Tek, Tekt1, Tekt3, Tekt5, Tektl1, Telo2, Ten1, Tenm2, Tenm3, Tenm4, Tent2, Tent4a, Tent4b, Tent5a, Tent5b, Tent5c, Tent5d, Tep1, Tepsin,
Terb1, Terf1, Terf2, Terf2ip, Tert, Tes, Tesc, Tesk1, Tesk2, Tesmin, Tet1, Tet2, Tet3, Tex10, Tex12, Tex14, Tex15, Tex19.1, Tex2, Tex21, Tex22, Tex26, Tex261, Tex264, Tex29,
Tex30, Tex35, Tex38, Tex44, Tex48, Tex52, Tex9, Tfam, Tfap2c, Tfap2d, Tfap2e, Tfap4, Tfb1m, Tfb2m, Tfcp2, Tfcp2l1, Tfdp1, Tfdp2, Tfe3, Tfeb, Tfec, Tff2, Tff3, Tfg, Tfip11,
Tfpi, Tfpt, Tfr2, Tfrc, Tg, Tgds, Tgfa, Tgfb1, Tgfb1i1, Tgfb2, Tgfb3, Tgfbi, Tgfbr1, Tgfbr2, Tgfbr3, Tgfbr3l, Tgfbrap1, Tgif1, Tgif2, Tgm1, Tgm2, Tgm5, Tgm7, Tgoln1, Tgs1,
Tgtp1, Tgtp2, Th, Tha1, Thada, Thap1, Thap11, Thap12, Thap2, Thap3, Thap4, Thap7, Thbd, Thbs1, Thbs2, Thbs3, Thbs4, Them4, Them5, Them6, Themis2, Thg1l, Thnsl1, Thnsl2, Thoc1,
Thoc2, Thoc2l, Thoc3, Thoc6, Thop1, Thpo, Thra, Thrap3, Thrb, Thrsp, Thsd1, Thsd4, Thsd7a, Thsd7b, Thumpd1, Thumpd2, Thumpd3, Thy1, Thyn1, Tia1, Tial1, Tiam1, Tiam2, Ticam1, Ticam2,
Tifa, Tifab, Tigar, Tigd2, Tigd3, Tigd5, Timcc, Timeless, Timm10, Timm10b, Timm13, Timm17a, Timm17b, Timm21, Timm22, Timm23, Timm29, Timm44, Timm50, Timm8a1, Timm8a2, Timm8b, Timm9, Timmdc1, Timp1,
Timp2, Timp3, Tinag, Tinagl1, Tinf2, Tiparp, Tipin, Tiprl, Tirap, Tjap1, Tjp1, Tjp2, Tk1, Tkfc, Tkt, Tlcd1, Tlcd2, Tlcd3a, Tlcd3b, Tlcd4, Tldc2, Tle1, Tle2, Tle3, Tle4,
Tle5, Tle6, Tle7, Tlk1, Tlk2, Tll1, Tll2, Tln1, Tln2, Tlnrd1, Tlr1, Tlr2, Tlx2, Tlx3, Tm2d1, Tm2d2, Tm2d3, Tm4sf1, Tm4sf20, Tm4sf4, Tm4sf5, Tm6sf1, Tm6sf2, Tm7sf2, Tm7sf3,
Tm9sf1, Tm9sf2, Tm9sf3, Tm9sf4, Tma16, Tma7, Tmbim1, Tmbim4, Tmbim6, Tmc3, Tmc4, Tmc5, Tmc6, Tmc7, Tmcc1, Tmcc2, Tmcc3, Tmco1, Tmco4, Tmco5a, Tmco6, Tmed10, Tmed2, Tmed3, Tmed4,
Tmed5, Tmed6, Tmed7, Tmed8, Tmed9, Tmeff1, Tmeff2, Tmem101, Tmem102, Tmem106a, Tmem106b, Tmem106c, Tmem107, Tmem108, Tmem109, Tmem11, Tmem115, Tmem116, Tmem117, Tmem119, Tmem120a, Tmem120b, Tmem121b, Tmem123, Tmem126a,
Tmem126b, Tmem127, Tmem128, Tmem129, Tmem130, Tmem131, Tmem131l, Tmem132a, Tmem132b, Tmem132c, Tmem132d, Tmem132e, Tmem135, Tmem138, Tmem140, Tmem141, Tmem143, Tmem144, Tmem145, Tmem147, Tmem14a, Tmem14c, Tmem150a, Tmem150c, Tmem151a,
Tmem151b, Tmem154, Tmem156, Tmem158, Tmem160, Tmem161a, Tmem161b, Tmem163, Tmem164, Tmem165, Tmem167, Tmem167b, Tmem168, Tmem169, Tmem170, Tmem170b, Tmem171, Tmem175, Tmem176a, Tmem176b, Tmem177, Tmem178, Tmem178b, Tmem179, Tmem179b,
Tmem18, Tmem181a, Tmem182, Tmem183a, Tmem184a, Tmem184b, Tmem184c, Tmem185b, Tmem186, Tmem19, Tmem190, Tmem191, Tmem192, Tmem196, Tmem198, Tmem198b, Tmem200a, Tmem200b, Tmem200c, Tmem201, Tmem203, Tmem204, Tmem205, Tmem208, Tmem209,
Tmem210, Tmem214, Tmem215, Tmem216, Tmem217, Tmem218, Tmem219, Tmem220, Tmem221, Tmem222, Tmem223, Tmem229a, Tmem229b, Tmem230, Tmem232, Tmem234, Tmem237, Tmem238, Tmem240, Tmem242, Tmem243, Tmem245, Tmem247, Tmem248, Tmem25,
Tmem253, Tmem255a, Tmem256, Tmem258, Tmem259, Tmem26, Tmem260, Tmem263, Tmem265, Tmem266, Tmem267, Tmem268, Tmem270, Tmem271rt, Tmem275, Tmem33, Tmem37, Tmem38a, Tmem38b, Tmem39a, Tmem39b, Tmem40, Tmem41a, Tmem41b, Tmem42,
Tmem43, Tmem44, Tmem45a, Tmem45b, Tmem47, Tmem50a, Tmem50b, Tmem52, Tmem53, Tmem59, Tmem59l, Tmem60, Tmem62, Tmem63a, Tmem63b, Tmem64, Tmem65, Tmem67, Tmem68, Tmem69, Tmem74, Tmem74b, Tmem79, Tmem80, Tmem82,
Tmem86a, Tmem87a, Tmem87b, Tmem88, Tmem8b, Tmem9, Tmem91, Tmem94, Tmem95, Tmem97, Tmem98, Tmem9b, Tmf1, Tmie, Tmigd1, Tmigd3, Tmod2, Tmod3, Tmod4, Tmpo, Tmppe, Tmprss11b, Tmprss11g, Tmprss13, Tmprss2,
Tmprss3, Tmprss4, Tmprss5, Tmprss6, Tmsb10, Tmsb4x, Tmt1a, Tmt1a2, Tmt1a3, Tmt1b, Tmtc1, Tmtc2, Tmtc3, Tmtc4, Tmub1, Tmub2, Tmx1, Tmx2, Tmx3, Tmx4, Tnc, Tnfaip1, Tnfaip2, Tnfaip3, Tnfaip6,
Tnfaip8, Tnfaip8l1, Tnfaip8l2, Tnfrsf11a, Tnfrsf11b, Tnfrsf12a, Tnfrsf13b, Tnfrsf13c, Tnfrsf14, Tnfrsf19, Tnfrsf1a, Tnfrsf21, Tnfrsf22, Tnfrsf25, Tnfrsf9, Tnfsf12, Tnfsf13, Tnfsf13b, Tnfsf18, Tnfsf8, Tnfsf9, Tnfsfm13, Tnik, Tnip1, Tnip2,
Tnk2, Tnks, Tnks2, Tnn, Tnni1, Tnni2, Tnni3, Tnnt1, Tnnt2, Tnnt3, Tnpo1, Tnpo2, Tnpo3, Tnr, Tnrc18, Tnrc6a, Tnrc6b, Tnrc6c, Tns1, Tns2, Tns3, Tns4, Tnxb, Tob1, Tob2,
Toe1, Togaram1, Togaram2, Tollip, Tom1, Tom1l1, Tom1l2, Tomm20, Tomm22, Tomm34, Tomm40, Tomm40l, Tomm5, Tomm6, Tomm7, Tomm70a, Tomt, Top1, Top1mt, Top2a, Top2b, Top3a, Top3b, Top6bl, Topbp1,
Topors, Tor1a, Tor1aip1, Tor1aip2, Tor1b, Tor2a, Tor3a, Tor4a, Tox, Tox2, Tox4, Tp63, Tpbg, Tpbgl, Tpcn1, Tpd52, Tpd52l1, Tpd52l2, Tpgs1, Tpgs2, Tph1, Tph2, Tpi1, Tpk1, Tpm1,
Tpm2, Tpm3, Tpm4, Tpmt, Tpp1, Tpp2, Tppp, Tppp3, Tpr, Tpra1, Tprg1l, Tprkb, Tprn, Tpst1, Tpst2, Tpt1, Tpx2, Tra2a, Tra2b, Trabd, Trabd2b, Tradd, Traf1, Traf2, Traf3,
Traf3ip2, Traf4, Traf5, Traf6, Traf7, Trafd1, Traip, Traj13, Traj15, Traj16, Traj27, Traj28, Traj29, Traj30, Traj31, Traj32, Traj33, Traj34, Traj37, Traj38, Traj4, Traj41, Traj42, Traj43, Traj47,
Traj5, Traj50, Trak1, Trak2, Tram1, Tram1l1, Tram2, Trank1, Trap1, Trappc1, Trappc10, Trappc11, Trappc12, Trappc13, Trappc14, Trappc2, Trappc2b, Trappc2l, Trappc3, Trappc3l, Trappc4, Trappc5, Trappc6a, Trappc6b, Trappc8,
Trappc9, Trarg1, Trat1, Trav13-5, Trav13n-4, Trav17, Trav3-4, Trav8d-2, Trbj1-4, Trbj1-5, Trbj1-6, Trbj1-7, Trbv12-1, Trbv12-2, Trbv2, Trbv29, Trbv30, Trdj2, Trdmt1, Trdv1, Treh, Trem2, Trem3, Treml1, Treml2,
Treml4, Trex1, Trf, Trgv7, Trh, Trhde, Trhr, Triap1, Trib1, Trib2, Trib3, Tril, Trim11, Trim12c, Trim14, Trim15, Trim16, Trim2, Trim23, Trim24, Trim25, Trim26, Trim27, Trim28, Trim3,
Trim30a, Trim32, Trim34a, Trim35, Trim36, Trim37, Trim39, Trim41, Trim43a, Trim44, Trim45, Trim46, Trim47, Trim54, Trim56, Trim59, Trim6, Trim62, Trim65, Trim66, Trim67, Trim68, Trim69, Trim7, Trim71,
Trim8, Trim80, Trim9, Trio, Triobp, Trip10, Trip11, Trip12, Trip13, Trip4, Trip6, Triqk, Trir, Trit1, Trmo, Trmt1, Trmt10a, Trmt10c, Trmt11, Trmt112, Trmt13, Trmt1l, Trmt2a, Trmt44, Trmt5,
Trmt6, Trmt61a, Trmt9b, Trmu, Trnau1ap, Trnp1, Tro, Troap, Trp53, Trp53bp1, Trp53bp2, Trp53i11, Trp53i13, Trp53inp1, Trp53inp2, Trp53rka, Trp53rkb, Trp73, Trpa1, Trpc1, Trpc2, Trpc3, Trpc4, Trpc4ap, Trpc6,
Trpm1, Trpm2, Trpm3, Trpm4, Trpm5, Trpm7, Trpm8, Trps1, Trpt1, Trpv1, Trpv2, Trpv4, Trrap, Trub1, Trub2, Tsacc, Tsc1, Tsc2, Tsc22d1, Tsc22d2, Tsc22d3, Tsc22d4, Tsen15, Tsen2, Tsen34,
Tsen54, Tsfm, Tsg101, Tsga10, Tsga13, Tshb, Tshr, Tshz1, Tshz2, Tshz3, Tsks, Tsku, Tsn, Tsnax, Tsnaxip1, Tspan1, Tspan12, Tspan13, Tspan14, Tspan15, Tspan17, Tspan18, Tspan2, Tspan3, Tspan31,
Tspan32, Tspan33, Tspan4, Tspan5, Tspan6, Tspan8, Tspan9, Tspear, Tspo, Tspo2, Tspoap1, Tspyl1, Tspyl2, Tspyl4, Tspyl5, Tsr1, Tsr2, Tssc4, Tssk1b, Tssk3, Tssk6, Tst, Tstd1, Tstd2, Tstd3,
Ttbk2, Ttc1, Ttc12, Ttc13, Ttc14, Ttc16, Ttc17, Ttc19, Ttc21a, Ttc21b, Ttc22, Ttc23, Ttc23l, Ttc24, Ttc27, Ttc28, Ttc29, Ttc3, Ttc32, Ttc33, Ttc34, Ttc38, Ttc39a, Ttc39b, Ttc39c,
Ttc39d, Ttc4, Ttc41, Ttc5, Ttc6, Ttc7, Ttc7b, Ttc8, Ttc9, Ttc9c, Ttf1, Ttf2, Tti1, Tti2, Ttk, Ttl, Ttll1, Ttll10, Ttll11, Ttll12, Ttll13, Ttll3, Ttll4, Ttll5, Ttll6,
Ttll7, Ttll8, Ttll9, Ttn, Ttpal, Ttyh1, Ttyh2, Ttyh3, Tub, Tuba1a, Tuba1b, Tuba1c, Tuba3a, Tuba4a, Tuba8, Tubb2a, Tubb2b, Tubb3, Tubb4a, Tubb4b, Tubb5, Tubb6, Tubd1, Tube1, Tubg1,
Tubg2, Tubgcp2, Tubgcp3, Tubgcp4, Tubgcp5, Tubgcp6, Tufm, Tuft1, Tulp1, Tulp2, Tulp3, Tulp4, Tunar, Tusc1, Tusc2, Tusc3, Tut1, Tut4, Tut7, Tvp23a, Tvp23b, Twf1, Twf2, Twist1, Twnk,
Twsg1, Txlna, Txlnb, Txlng, Txn1, Txn2, Txndc11, Txndc12, Txndc15, Txndc16, Txndc17, Txndc2, Txndc5, Txndc9, Txnip, Txnl1, Txnl4a, Txnl4b, Txnrd1, Txnrd2, Txnrd3, Tymp, Tyms, Tyro3, Tyrp1,
Tysnd1, Tyw1, Tyw2, Tyw3, Tyw5, Tzmp1, U2af1, U2af1l4, U2af2, U2surp, Uaca, Uap1, Uap1l1, Uba1, Uba2, Uba3, Uba5, Uba52, Uba6, Uba7, Ubac1, Ubac2, Ubald1, Ubald2, Ubap1,
Ubap1l, Ubap2, Ubap2l, Ubash3b, Ubb, Ubc, Ube2a, Ube2b, Ube2c, Ube2d1, Ube2d2a, Ube2d3, Ube2e1, Ube2e2, Ube2e3, Ube2f, Ube2fb, Ube2g1, Ube2g2, Ube2h, Ube2i, Ube2j1, Ube2j2, Ube2k, Ube2l6,
Ube2m, Ube2n, Ube2o, Ube2q1, Ube2q2, Ube2ql1, Ube2r2, Ube2s, Ube2t, Ube2u, Ube2v1, Ube2v2, Ube2w, Ube2z, Ube3a, Ube3b, Ube3c, Ube3d, Ube4a, Ube4b, Ubfd1, Ubiad1, Ubl3, Ubl4a, Ubl5,
Ubl7, Ublcp1, Ubn1, Ubn2, Ubp1, Ubqln1, Ubqln2, Ubqln3, Ubqln4, Ubr1, Ubr2, Ubr3, Ubr4, Ubr5, Ubr7, Ubtd1, Ubtd2, Ubxn1, Ubxn10, Ubxn11, Ubxn2a, Ubxn2b, Ubxn4, Ubxn6, Ubxn7,
Ubxn8, Uchl1, Uchl3, Uchl4, Uchl5, Uck1, Uck2, Uckl1, Ucn, Ucp1, Ucp2, Uevld, Ufc1, Ufd1, Ufl1, Ufm1, Ufsp1, Ufsp2, Ugdh, Uggt1, Uggt2, Ugp2, Ugt1a2, Ugt1a6a, Ugt1a6b,
Ugt1a8, Ugt1a9, Ugt2b34, Ugt2b36, Ugt3a2, Ugt8a, Uhmk1, Uhrf1, Uhrf2, Uimc1, Ulbp3, Ulk1, Ulk2, Ulk3, Ulk4, Umad1, Umod, Umodl1, Umps, Unc119, Unc119b, Unc13a, Unc13b, Unc13c, Unc13d,
Unc45a, Unc45b, Unc50, Unc5a, Unc5b, Unc5c, Unc5d, Unc79, Unc80, Unc93a2, Unc93b1, Uncx, Ung, Unk, Unkl, Upb1, Upf1, Upf2, Upf3a, Upf3b, Upk1b, Upk2, Upk3bl, Upp1, Upp2,
Uqcc1, Uqcc2, Uqcc3, Uqcc4, Uqcc5, Uqcc6, Uqcr10, Uqcr11, Uqcrb, Uqcrc1, Uqcrc2, Uqcrfs1, Uqcrh, Uqcrq, Urb1, Urb2, Urgcp, Uri1, Urm1, Urod, Uros, Usb1, Use1, Usf1, Usf2,
Usf3, Ush1c, Ush1g, Ush2a, Ushbp1, Uso1, Usp1, Usp10, Usp11, Usp12, Usp13, Usp14, Usp15, Usp16, Usp18, Usp19, Usp2, Usp20, Usp21, Usp22, Usp24, Usp25, Usp27x, Usp29, Usp3,
Usp30, Usp31, Usp32, Usp33, Usp34, Usp35, Usp36, Usp37, Usp38, Usp39, Usp4, Usp40, Usp42, Usp43, Usp44, Usp45, Usp46, Usp47, Usp48, Usp49, Usp5, Usp53, Usp54, Usp6nl, Usp8,
Usp9x, Uspl1, Ust, Utf1, Utp11, Utp14b, Utp15, Utp18, Utp20, Utp23, Utp25, Utp3, Utp4, Utp6, Uts2b, Uvrag, Uvssa, Uxs1, Uxt, Vac14, Vamp1, Vamp2, Vamp3, Vamp4, Vamp5,
Vamp8, Vangl1, Vangl2, Vapa, Vapb, Vars1, Vars2, Vash1, Vash2, Vasn, Vasp, Vat1, Vat1l, Vav2, Vav3, Vax1, Vax2, Vcan, Vcf1, Vcf2, Vcl, Vcp, Vcpip1, Vcpkmt, Vdac1,
Vdac2, Vdac3, Vdr, Vegfa, Vegfb, Vegfc, Vegfd, Veph1, Vezf1, Vezt, Vgf, Vgll2, Vgll3, Vgll4, Vhl, Vil1, Vill, Vim, Vinac1, Vip, Vipas39, Vipr1, Vipr2, Virma, Vkorc1,
Vkorc1l1, Vldlr, Vma12, Vma21, Vma22, Vmac, Vmn1r192, Vmn1r194, Vmn1r27, Vmn1r32, Vmn1r39, Vmn1r4, Vmn1r45, Vmn1r51, Vmn1r55, Vmn1r70, Vmn2r1, Vmn2r117, Vmn2r16, Vmp1, Vnn3, Vopp1, Vpreb1a, Vps11, Vps13a,
Vps13b, Vps13c, Vps13d, Vps16, Vps18, Vps25, Vps26a, Vps26b, Vps26c, Vps28, Vps29, Vps33a, Vps33b, Vps35, Vps35l, Vps36, Vps37a, Vps37b, Vps37c, Vps37d, Vps39, Vps41, Vps45, Vps4a, Vps4b,
Vps50, Vps51, Vps52, Vps53, Vps54, Vps72, Vps8, Vps9d1, Vrk1, Vrk2, Vrk3, Vrtn, Vsig10, Vsig8, Vsir, Vsnl1, Vstm2a, Vstm2b, Vstm2l, Vstm4, Vta1, Vti1a, Vti1b, Vtn, Vwa2,
Vwa3a, Vwa3b, Vwa5a, Vwa5b1, Vwa5b2, Vwa8, Vwc2, Vwf, Wac, Wapl, Wars1, Wars2, Was, Wasf1, Wasf2, Wasf3, Washc1, Washc2, Washc3, Washc4, Washc5, Wasl, Wbp1, Wbp11, Wbp1l,
Wbp2, Wbp2nl, Wbp4, Wdcp, Wdfy1, Wdfy2, Wdfy3, Wdfy4, Wdhd1, Wdpcp, Wdr1, Wdr11, Wdr12, Wdr13, Wdr17, Wdr18, Wdr19, Wdr24, Wdr25, Wdr26, Wdr3, Wdr31, Wdr33, Wdr35, Wdr36,
Wdr37, Wdr38, Wdr4, Wdr41, Wdr43, Wdr44, Wdr45, Wdr45b, Wdr46, Wdr47, Wdr48, Wdr5, Wdr53, Wdr54, Wdr55, Wdr59, Wdr5b, Wdr6, Wdr62, Wdr7, Wdr70, Wdr73, Wdr74, Wdr75, Wdr76,
Wdr77, Wdr81, Wdr82, Wdr83, Wdr83os, Wdr86, Wdr89, Wdr90, Wdr91, Wdr93, Wdr95, Wdsub1, Wdtc1, Wee1, Wee2, Wfdc15a, Wfdc15b, Wfdc2, Wfdc21, Wfdc3, Wfdc6a, Wfdc8, Wfdc9, Wfikkn1, Wfikkn2,
Wfs1, Whamm, Whr1, Whrn, Wif1, Wipf1, Wipf2, Wipf3, Wipi1, Wipi2, Wiz, Wls, Wnk1, Wnk2, Wnt1, Wnt10b, Wnt11, Wnt2, Wnt2b, Wnt3, Wnt3a, Wnt4, Wnt5a, Wnt5b, Wnt7a,
Wnt8a, Wnt8b, Wnt9a, Wnt9b, Wrap53, Wrap73, Wrn, Wrnip1, Wsb1, Wsb2, Wscd1, Wscd2, Wtap, Wtip, Wwc1, Wwc2, Wwox, Wwp1, Wwtr1, Xab2, Xaf1, Xbp1, Xdh, Xiap, Xirp1,
Xirp2, Xk, Xkr4, Xkr5, Xkr6, Xkr7, Xkr8, Xlr3a, Xlr3b, Xndc1, Xntrpc, Xpa, Xpc, Xpnpep1, Xpnpep2, Xpnpep3, Xpo1, Xpo4, Xpo5, Xpo6, Xpo7, Xpot, Xpr1, Xrcc1, Xrcc2,
Xrcc3, Xrcc4, Xrcc5, Xrcc6, Xrn1, Xrra1, Xtbd1, Xxylt1, Xylb, Xylt1, Xylt2, Yae1d1, Yaf2, Yap1, Yars1, Yars2, Ybey, Ybx1, Ybx2, Ydjc, Yeats2, Yeats4, Yes1, Yif1a, Yif1b,
Yipf1, Yipf2, Yipf3, Yipf5, Yipf6, Yjefn3, Yju2, Yju2b, Ykt6, Ylpm1, Yme1l1, Yod1, Ypel1, Ypel2, Ypel3, Ypel4, Ypel5, Yrdc, Ythdc1, Ythdf1, Ythdf2, Ythdf3, Ywhab, Ywhae, Ywhag,
Ywhah, Ywhaq, Ywhaz, Yy1, Yy2, Zar1, Zbbx, Zbed3, Zbed4, Zbed6, Zbp1, Zbtb1, Zbtb10, Zbtb11, Zbtb12, Zbtb14, Zbtb16, Zbtb17, Zbtb18, Zbtb2, Zbtb20, Zbtb21, Zbtb22, Zbtb24, Zbtb25,
Zbtb26, Zbtb3, Zbtb32, Zbtb33, Zbtb34, Zbtb35, Zbtb37, Zbtb38, Zbtb39, Zbtb4, Zbtb40, Zbtb41, Zbtb42, Zbtb43, Zbtb44, Zbtb45, Zbtb46, Zbtb47, Zbtb48, Zbtb49, Zbtb5, Zbtb6, Zbtb7a, Zbtb7b, Zbtb7c,
Zbtb8b, Zbtb8os, Zbtb9, Zc2hc1a, Zc2hc1b, Zc2hc1c, Zc3h10, Zc3h11a, Zc3h12a, Zc3h12b, Zc3h12c, Zc3h12d, Zc3h13, Zc3h14, Zc3h15, Zc3h18, Zc3h3, Zc3h4, Zc3h6, Zc3h7a, Zc3h8, Zc3hav1, Zc3hav1l, Zc3hc1, Zc4h2,
Zcchc10, Zcchc12, Zcchc14, Zcchc17, Zcchc18, Zcchc2, Zcchc24, Zcchc3, Zcchc4, Zcchc7, Zcchc8, Zcchc9, Zcrb1, Zcwpw1, Zdbf2, Zdhhc1, Zdhhc12, Zdhhc13, Zdhhc14, Zdhhc16, Zdhhc17, Zdhhc18, Zdhhc2, Zdhhc20, Zdhhc21,
Zdhhc22, Zdhhc23, Zdhhc24, Zdhhc3, Zdhhc4, Zdhhc5, Zdhhc6, Zdhhc7, Zdhhc8, Zdhhc9, Zeb1, Zeb2, Zer1, Zfand1, Zfand2a, Zfand2b, Zfand3, Zfand4, Zfand5, Zfand6, Zfas1, Zfat, Zfc3h1, Zfhx2, Zfhx3,
Zfhx4, Zfp1, Zfp1003, Zfp1004, Zfp1006, Zfp1007, Zfp1008, Zfp101, Zfp105, Zfp106, Zfp109, Zfp11, Zfp110, Zfp111, Zfp112, Zfp113, Zfp114, Zfp119a, Zfp119b, Zfp12, Zfp120, Zfp128, Zfp13, Zfp14, Zfp141,
Zfp142, Zfp143, Zfp146, Zfp148, Zfp157, Zfp160, Zfp169, Zfp174, Zfp180, Zfp182, Zfp184, Zfp185, Zfp189, Zfp2, Zfp202, Zfp207, Zfp212, Zfp213, Zfp217, Zfp219, Zfp229, Zfp235, Zfp236, Zfp239, Zfp24,
Zfp248, Zfp251, Zfp26, Zfp260, Zfp263, Zfp266, Zfp267, Zfp27, Zfp273, Zfp275, Zfp276, Zfp277, Zfp28, Zfp280b, Zfp280c, Zfp280d, Zfp281, Zfp282, Zfp286, Zfp287, Zfp292, Zfp296, Zfp3, Zfp316, Zfp318,
Zfp319, Zfp322a, Zfp324, Zfp326, Zfp334, Zfp335, Zfp341, Zfp345, Zfp346, Zfp35, Zfp354a, Zfp354b, Zfp354c, Zfp358, Zfp36, Zfp362, Zfp365, Zfp366, Zfp367, Zfp369, Zfp36l1, Zfp36l2, Zfp37, Zfp382, Zfp383,
Zfp384, Zfp385b, Zfp386, Zfp39, Zfp395, Zfp397, Zfp398, Zfp40, Zfp407, Zfp408, Zfp41, Zfp410, Zfp414, Zfp420, Zfp422, Zfp423, Zfp426, Zfp428, Zfp438, Zfp444, Zfp446, Zfp449, Zfp451, Zfp454, Zfp455,
Zfp456, Zfp457, Zfp458, Zfp459, Zfp46, Zfp462, Zfp467, Zfp472, Zfp473, Zfp474, Zfp488, Zfp493, Zfp507, Zfp51, Zfp511, Zfp512, Zfp512b, Zfp513, Zfp518a, Zfp518b, Zfp521, Zfp523, Zfp524, Zfp526, Zfp532,
Zfp536, Zfp54, Zfp551, Zfp553, Zfp558, Zfp560, Zfp563, Zfp566, Zfp568, Zfp57, Zfp574, Zfp579, Zfp58, Zfp580, Zfp583, Zfp592, Zfp593, Zfp595, Zfp597, Zfp598, Zfp60, Zfp605, Zfp606, Zfp607b, Zfp608,
Zfp609, Zfp61, Zfp612, Zfp616, Zfp617, Zfp619, Zfp62, Zfp622, Zfp623, Zfp628, Zfp629, Zfp637, Zfp638, Zfp639, Zfp64, Zfp644, Zfp646, Zfp648, Zfp65, Zfp652, Zfp653, Zfp655, Zfp658, Zfp661, Zfp663,
Zfp664, Zfp667, Zfp668, Zfp672, Zfp68, Zfp683, Zfp687, Zfp688, Zfp689, Zfp69, Zfp691, Zfp692, Zfp696, Zfp697, Zfp7, Zfp703, Zfp704, Zfp706, Zfp707, Zfp708, Zfp709, Zfp710, Zfp711, Zfp712, Zfp715,
Zfp719, Zfp729a, Zfp729b, Zfp738, Zfp74, Zfp740, Zfp746, Zfp747, Zfp747l1, Zfp748, Zfp750, Zfp758, Zfp759, Zfp760, Zfp763, Zfp764, Zfp764l1, Zfp768, Zfp770, Zfp771, Zfp773, Zfp777, Zfp78, Zfp784, Zfp786,
Zfp787, Zfp788, Zfp790, Zfp791, Zfp799, Zfp800, Zfp804a, Zfp804b, Zfp808, Zfp809, Zfp81, Zfp810, Zfp811, Zfp819, Zfp82, Zfp820, Zfp821, Zfp825, Zfp827, Zfp830, Zfp839, Zfp84, Zfp846, Zfp85, Zfp850,
Zfp865, Zfp866, Zfp87, Zfp871, Zfp872, Zfp874a, Zfp874b, Zfp879, Zfp882, Zfp9, Zfp90, Zfp91, Zfp93, Zfp932, Zfp933, Zfp935, Zfp937, Zfp938, Zfp94, Zfp940, Zfp941, Zfp942, Zfp943, Zfp944, Zfp945,
Zfp946, Zfp947, Zfp948, Zfp949, Zfp950, Zfp953, Zfp954, Zfp956, Zfp957, Zfp958, Zfp959, Zfp960, Zfp961, Zfp963, Zfp971, Zfp974, Zfp975, Zfp976, Zfp981, Zfp984, Zfp992, Zfp994, Zfp995, Zfpl1, Zfpm1,
Zfpm2, Zfr, Zfr2, Zfx, Zfyve1, Zfyve16, Zfyve19, Zfyve21, Zfyve26, Zfyve27, Zfyve28, Zfyve9, Zgpat, Zgrf1, Zhx1, Zhx2, Zhx3, Zic1, Zic4, Zic5, Zik1, Zim1, Zkscan1, Zkscan14, Zkscan16,
Zkscan17, Zkscan2, Zkscan3, Zkscan4, Zkscan5, Zkscan6, Zkscan8, Zmat1, Zmat2, Zmat3, Zmat4, Zmat5, Zmiz1, Zmiz2, Zmym1, Zmym2, Zmym3, Zmym4, Zmym5, Zmym6, Zmynd10, Zmynd11, Zmynd12, Zmynd15, Zmynd19,
Zmynd8, Znfx1, Zng1, Znhit1, Znhit3, Znhit6, Znrd2, Znrf1, Znrf2, Znrf3, Znrf4, Zp1, Zp3, Zpbp, Zpbp2, Zpr1, Zranb1, Zranb2, Zranb3, Zrsr2, Zscan12, Zscan2, Zscan20, Zscan21, Zscan22,
Zscan25, Zscan26, Zscan29, Zscan30, Zswim1, Zswim2, Zswim3, Zswim4, Zswim5, Zswim6, Zswim7, Zswim8, Zswim9, Zup1, Zw10, Zwilch, Zwint, Zxdc, Zyg11b, Zyx, Zzef1, Zzz3
